Organism: Rattus norvegicus
Source: Alliance of Genome Resources disease annotations
Evidence codes: IEA electronic annotation

Associated genes (1):
- Coro1a (coronin 1A): implicated via orthology, IEA based on CORO1A (Hsa)

Disease: coronin-1A deficiency
A severe combined immunodeficiency that is an actin regulator when mutated results in SCID through inhibition of thymic egress of mature thymocytes into peripheral lymphoid organs.
Identifier: DOID:0060019
Synonyms: CORO1A-RELATED CONDITION; IMD8; immunodeficiency 8; immunodeficiency-8 with lymphoproliferation; SEVERE COMBINED IMMUNODEFICIENCY DUE TO CORO1A DEFICIENCY
Parent terms: is a severe combined immunodeficiency
